# hsa-miR-377-3p

Organism: Homo sapiens
Source: DIANA-TarBase v9

Targets supported by HITS-CLIP (478):
AAK1, ABCC9, ABHD17B, ABHD18, ABHD2, ACAD9, ACAP2, ACTR10, ACTR3, ACVR1, ADAMTS1, ADAMTS9, ADCY2, ADCY6, ADGRF5, AHCYL1, AKAP11, AKAP6, AKAP9, ALDH1L1, ALKBH5, ANAPC4, AP1G1, AP2B1, AP2M1,
AP3S1, APOLD1, ARFGEF2, ARHGAP26, ARHGAP35, ARHGEF17, ARID4A, ARL8B, ARMC1, ASH1L, ASTN1, ATL2, ATP1B3, ATP6V1H, B4GALT6, BAZ1A, BAZ1B, BAZ2A, BBS2, BBS5, BCKDHB, BCL10, BCL2L1, BCL2L11, BCL2L2-PABPN1,
BCR, BIRC6, BRWD3, BTG3, C21orf91, C5orf24, C6orf62, CA2, CABLES2, CACNA1C, CACNA1D, CACNA2D1, CACUL1, CAMK2G, CAMKV, CAMTA1, CAPN5, CAPRIN2, CAPZB, CARMIL1, CASD1, CAT, CD63, CEPT1, CHORDC1,
CKAP5, CLASP2, CLOCK, CLTC, CLYBL, CNTNAP5, COL4A1, COL4A2, COQ5, CPD, CRELD2, CRIM1, CSMD3, CSNK1G3, CTDSPL, CUL2, CUZD1, CYFIP1, DDX47, DHX15, DIAPH1, DIP2B, DIP2C, DMTN, DMXL2,
DNAJC6, DNM1L, DOCK4, DORIP1, DPY19L1, DST, DTNB, ECPAS, EGLN1, EGR1, ENC1, ENPP2, ENSG00000251569, ENSG00000258790, ENSG00000260861, ENSG00000266086, ENSG00000267699, ENSG00000271741, ENSG00000286001, ENSG00000287856, EPAS1, EPB41L2, EPHA4, EPHA5, ERBB4,
ERCC6L2, ETF1, ETNK1, ETS1, ETS2, EXOC1, EXOSC2, EXT2, EXTL1, FAM24B-CUZD1, FBN1, FBXO11, FBXO21, FBXO30, FGD4, FHL5, FLNB, FMR1, FOXC2, FOXJ3, FRS2, FST, FSTL5, FUBP1, FZD6,
GCLM, GET3, GET4, GFOD2, GLYR1, GMFB, GMPS, GNPAT, GNPDA1, GOLGB1, GPR155, GPR180, GRIA2, GRIN2A, GRN, GSR, GSS, GTF2A1, HDLBP, HERC1, HGS, HIF1A, HIPK1, HIPK3, HNRNPR,
HR, HSDL1, HSP90B1, HSPB8, HUWE1, IBTK, IDH2, IER3, IGF1R, INO80D, IPO11, IPO5, IRF2BP2, ITCH, ITGA6, ITPRID2, JAG1, KAT6A, KAT7, KBTBD8, KCNAB3, KCTD12, KCTD15, KDM2A, KDM5A,
KDM6B, KHDC4, KIF1C, KIF23, KITLG, KLF9, KLHL13, KLHL24, KMT2A, KPNA4, LAMB1, LEMD3, LEPR, LGALS3BP, LGR5, LHFPL2, LHPP, LIFR, LIN7C, LMLN, LRP1, LRP10, LRPPRC, LSM14B, LTN1,
LZTS3, MACROH2A1, MAFG, MAN2A1, MAP1B, MAP2, MAP3K1, MAPKAPK5, MAPRE2, MARCHF4, MARS1, MASTL, MCM3AP, MCTP1, MCU, MED13L, MED14, MED18, METAP2, MINK1, MLLT10, MLLT3, MMGT1, MMP16, MOSPD2,
MRFAP1, MRPL39, MRPS18A, MSL1, MSMO1, MTDH, MTF2, MTFR1L, MTPN, MYCBP2, NAA15, NALCN, NBEA, NCBP1, NCOA1, NCOA6, NDUFV2, NEGR1, NFAT5, NFATC3, NFX1, NFXL1, NHP2, NIPBL, NMD3,
NONO, NOTCH1, NR2C2, NR3C1, NR6A1, NRBP1, NRDC, NRF1, NRXN1, NRXN3, NSD1, NSF, NTRK2, NUAK1, NUCKS1, NUP133, NXF1, OPA1, OSGIN2, PABPN1, PCGF2, PCGF5, PCLO, PDE3A, PDE4D,
PDK2, PDLIM1, PDS5B, PEX14, PFKFB2, PGRMC2, PHF2, PHF6, PHTF2, PI4KA, PIK3CB, PKP4, PLEKHA3, PLEKHA6, PLP2, PLPPR4, PLXNA1, POLR3A, POMT1, PPIG, PPM1A, PPP1R12B, PPP2R2C, PPP3CB, PPP3R1,
PPP6R1, PRKDC, PRMT8, PROX1, PRPF38B, PRRT1, PSD3, PSMA6, PSMD1, PSMD2, PTEN, PTPN12, PTPRD, PUM2, R3HDM2, RAN, RAP2C, RASA2, RASA3, RBAK, RBM17, RBM25, RBMS1, RCAN2, RCN2,
RCOR1, RECK, RFC3, RICTOR, RIMKLA, RIMOC1, RLIM, RNF111, RNF213, RPP14, RRM1, RSBN1, SBDS, SCAI, SCFD2, SCOC, SEC24C, SECISBP2L, SEPTIN3, SERINC3, SETBP1, SGK1, SGMS1, SIRPA, SIRPB1,
SKIL, SLC12A2, SLC12A4, SLC16A1, SLC25A4, SLC35B1, SLC38A1, SLC39A14, SLC4A10, SLC6A15, SLC7A2, SLITRK5, SMAD4, SMC3, SMIM14, SNAP91, SND1, SON, SOS1, SPIN1, SPOCK2, SPRY2, SREBF1, SRP68, SRSF1,
SRSF11, SSRP1, ST6GALNAC5, STAT6, STRAP, STX1A, SYNCRIP, SYNE1, SYNE2, SYNJ1, SYT11, SYT14, TAF11, TAPT1, TBR1, TCF12, TEAD1, TET3, TF, TFCP2, THADA, THBS1, THSD7A, THUMPD3, TMED10,
TNFRSF21, TOE1, TOP3A, TOPBP1, TOX4, TP53BP1, TPT1, TRIP12, TRMT13, TSLIG3A, TTC17, TTC39C, TTC7B, TTI1, TXLNA, TXNIP, UBA5, UBE2H, UBR4, UGCG, UNC13A, UNC13B, UQCC1, UQCRC1, USP14,
USP34, USP9X, USP9Y, VAT1, VPS13C, VPS39, VWF, WDR17, WDR35, WDR47, WDR7, WEE1, XAB2, XKR4, XPO7, YIPF6, ZBTB2, ZBTB25, ZFHX3, ZFR, ZFX, ZFY, ZIC5, ZMAT2, ZMYM4,
ZMYM6, ZNF292, ZNF462

Targets supported by HITS-CLIP, Luciferase Reporter Assay (1):
SOD1

Targets supported by HITS-CLIP, Luciferase Reporter Assay, Western Blot (1):
- SP1 (Sp1 transcription factor)

Targets supported by Immunohistochemistry (2):
MYC, MAPK1

Targets supported by Luciferase Reporter Assay (1):
PAK1

Targets supported by Western Blot (3):
- CCND1 (cyclin D1)
- MMP2 (matrix metallopeptidase 2)
- MMP9 (matrix metallopeptidase 9)
